cadmium ion sensor activity
Pseudomonas aeruginosa PAO1, Gene Ontology annotations

Binding to and responding, e.g. by conformational change, to changes in the cellular level of cadmium (Cd++).

Identifier: GO:0097063
Parent terms: is a metal ion sensor activity
Aspect: molecular function
Evidence codes: IBA biological aspect of ancestor

Genes annotated directly (1):
- PA0279 (transcriptional regulator): enables, IBA
